negative regulation of interleukin-33 production
Homo sapiens, Gene Ontology annotations

Any process that stops, prevents or reduces the frequency, rate or extent of interleukin-33 production.

Identifier: GO:0150128
Parent terms: is a negative regulation of cytokine production; is a regulation of interleukin-33 production
Regulates: negatively regulates interleukin-33 production
Aspect: biological process
Evidence codes: IDA direct assay

Genes annotated directly (3):
- MIR200B (microRNA 200b): acts upstream of, IDA (occurs in fibroblast of lung) PMID:29778524 | involved in, IDA (occurs in fibroblast of lung; causally upstream of negative regulation of interleukin-33 production) PMID:29778524
- MIR200C (microRNA 200c): acts upstream of, IDA (occurs in fibroblast of lung) PMID:29778524 | involved in, IDA (occurs in fibroblast of lung; causally upstream of negative regulation of interleukin-33 production) PMID:29778524
- MIR378A (microRNA 378a): involved in, IDA PMID:31824476
